Regulator (lncRNA or gene): PSMD6-AS1 (PSMD6 antisense RNA 1)
Species: Homo sapiens
Database: LncTarD

Targets, other relation (1):
- MDM2 (MDM2 proto-oncogene): Malignant glioma, transcriptional regulation, cell proliferation(-);cell migration(-);apoptosis process(+); PMID 28189682
